Organism: Homo sapiens
Source: Alliance of Genome Resources disease annotations
Evidence codes: IAGP association of genotype and phenotype; IEA electronic annotation

Associated genes (1):
- SLC6A5 (solute carrier family 6 member 5): implicated, IAGP | implicated via orthology, IEA based on Slc6a5 (Mmu)

Disease: hyperekplexia 3
A hyperekplexia that has material basis in homozygous or compound heterozygous mutation in the SLC6A5 gene on chromosome 11p15.
Identifier: DOID:0060698
Synonyms: HKPX3; SLC6A5-related condition
Parent terms: is a autosomal dominant disease; is a autosomal recessive disease; is a hyperekplexia
